PMC10473154__F1
Homo sapiens, Harmonizome dataset PFOCR Pathway Figure Associations 2024

Understanding the Involvement of microRNAs in Mitochondrial Dysfunction and Their Role as Potential Biomarkers and Therapeutic Targets in Parkinson’s Disease (Pathway Figure Optical Character Recognition, )

Study: PMC10473154
Link: https://pfocr.wikipathways.org/figures/PMC10473154__F1.html
Set type: pathway
Association: protein-pathway associations extracted from figures in published literature
Measurement: association by literature curation

Genes (8):
- MFN2 (mitofusin 2)
- TFAM (transcription factor A, mitochondrial)
- NRF1 (nuclear respiratory factor 1)
- OPA1 (OPA1 mitochondrial dynamin like GTPase)
- PINK1 (PTEN induced kinase 1)
- SNCA (synuclein alpha)
- MFN1 (mitofusin 1)
- LRRK2 (leucine rich repeat kinase 2)
